Relations of Homo sapiens CSPG4 in MSigDB transcription factor motif sets, through Pathway Commons

CSPG4 has its expression controlled by GTF2A1; GTF2A2; JUN; MEIS1; SP1; STAT4.